microRNA set: cerebral cortex neuron differentiation (GO:0021895)
Species: Mus musculus
Database: miEAA, GO Annotations indirect mature

microRNAs (55):
mmu-let-7b-5p, mmu-miR-129-5p, mmu-miR-136-5p, mmu-miR-141-3p, mmu-miR-15a-5p, mmu-miR-181a-5p, mmu-miR-186-5p, mmu-miR-1892, mmu-miR-1927, mmu-miR-1930-5p, mmu-miR-19b-3p, mmu-miR-200a-3p, mmu-miR-200b-3p, mmu-miR-2136, mmu-miR-24-3p, mmu-miR-29a-3p, mmu-miR-29b-3p, mmu-miR-301b-3p, mmu-miR-323-5p, mmu-miR-329-3p, mmu-miR-340-5p, mmu-miR-342-3p, mmu-miR-344d-3p, mmu-miR-344e-3p, mmu-miR-3472,
mmu-miR-34b-3p, mmu-miR-362-3p, mmu-miR-375-3p, mmu-miR-377-3p, mmu-miR-410-3p, mmu-miR-425-5p, mmu-miR-466a-3p, mmu-miR-466d-3p, mmu-miR-466d-5p, mmu-miR-466f, mmu-miR-466f-3p, mmu-miR-466i-3p, mmu-miR-466i-5p, mmu-miR-466k, mmu-miR-466l-3p, mmu-miR-466l-5p, mmu-miR-466m-3p, mmu-miR-466o-3p, mmu-miR-466q, mmu-miR-467f, mmu-miR-500-3p, mmu-miR-501-3p, mmu-miR-5101, mmu-miR-5110, mmu-miR-541-5p,
mmu-miR-669c-3p, mmu-miR-672-3p, mmu-miR-677-5p, mmu-miR-681, mmu-miR-7b-5p
